phosphate ion transmembrane transport (GO:0035435)
Rattus norvegicus, miEAA, GO Annotations indirect mature

microRNAs (2):
rno-miR-7a-5p, rno-miR-327
